Organism: Arabidopsis thaliana
Source: Gene Ontology annotations
Aspect: biological process
Evidence codes: IBA biological aspect of ancestor; IDA direct assay; IEA electronic annotation; IEP expression pattern; IGI genetic interaction; IMP mutant phenotype; ISS sequence or structural similarity; TAS traceable author statement

Genes annotated directly (24):
- iqd21 (IQ-domain 21): involved in, IMP PMID:11429606; IBA
- GLR3.4 (glutamate receptor 3.4): involved in, IDA PMID:15864638
- AT1G48090 (calcium-dependent lipid-binding family protein): involved in, IDA PMID:39617642
- CBL6 (calcineurin B-like protein 6): acts upstream of or within, ISS PMID:11230129 | involved in, IEA
- CBL1 (calcineurin B-like protein 1): acts upstream of or within, TAS PMID:10590166 | involved in, IEA
- AT4G14020 (Rapid alkalinization factor (RALF) family protein): involved in, IBA
- PERK4 (roline-rich extensin-like receptor kinase 4): acts upstream of or within, IMP PMID:19566594 | involved in, IBA
- CIPK18 (CBL-interacting protein kinase 18): involved in, IDA PMID:38980916
- CBL8 (calcineurin B-like protein 8): acts upstream of or within, TAS PMID:12045290 | involved in, IEA
- CBL2 (calcineurin B-like protein 2): acts upstream of or within, TAS PMID:11230129 | involved in, IEA
- CBL5 (calcineurin B-like protein 5): acts upstream of or within, TAS PMID:11230129 | involved in, IEA
- AT1G64150 (Uncharacterized protein family (UPF0016)): involved in, IEP PMID:30169890
- CAM9 (calmodulin 9): acts upstream of or within, IGI with SGD:S000005969 PMID:11855649
- CIPK13 (CBL-interacting protein kinase 13): involved in, IDA PMID:38980916
- KEA1 (K+ efflux antiporter 1): acts upstream of positive effect, IMP (occurs in PO:0009005) PMID:27528686 | involved in, IEA
- AT4G13590 (Uncharacterized protein family (UPF0016)): involved in, IEP PMID:30169890
- RALF1 (rapid alkalinization factor 1): acts upstream of or within, IDA PMID:18494498 | involved in, IBA
- TPC1 (two-pore channel 1): acts upstream of or within, IMP PMID:20061305 | involved in, IEA
- KEA3 (K+ efflux antiporter 3): acts upstream of positive effect, IMP (occurs in PO:0009005) PMID:27528686
- CAM3 (calmodulin 3): acts upstream of or within, TAS PMID:1627778
- ECT1 (evolutionarily conserved C-terminal region 1): acts upstream of or within, TAS PMID:16113215
- CAM8 (calmodulin 8): acts upstream of or within, IGI with SGD:S000005969 PMID:11855649
- CAM6 (calmodulin 6): acts upstream of or within, TAS PMID:8507825
- KEA2 (K+ efflux antiporter 2): acts upstream of positive effect, IMP (occurs in PO:0009005) PMID:27528686 | involved in, IEA

Genes annotated directly: involved in, ISS (43):
GLR1.3, GLR2.4, GLR2.2, RALFL7, RALFL29, GLR3.5, RALFL8, RALFL20, RALFL13, RALFL30, GLR2.5, RALFL12, GLR2.3, AT1G60913, RALFL15, RALFL21, GLR3.6, GLR2.9, GLR2, RALFL6, GLR2.7, RALFL17, GLR5, RALFL11, GLR2.6,
GLUR2, GLR2.8, ATGLR1.2, RALFL2, RALFL26, GLR2.1, RALFL25, RALFL5, GLR1.4, RALFL16, RALFL27, RALFL3, GLR1.1, AT2G32885, RALFL10, RALFL9, GLR3.3, RALFL28

Genes annotated directly: involved in, ISS; IBA (11):
RALF23 RALFL14 RALFL18 RALFL19 RALFL22 RALFL24 RALFL31 RALFL32 RALFL33 RALFL34 RALFL4

Genes annotated directly: involved in, IEA (6):
- CBL10 (calcineurin B-like protein 10)
- CBL3 (calcineurin B-like 3)
- CBL7 (calcineurin B-like protein 7)
- CBL9 (calcineurin B-like protein 9)
- CNGC19 (cyclic nucleotide gated channel 19)
- SOS3 (Calcium-binding EF-hand family protein)

GO term: calcium-mediated signaling
Any intracellular signal transduction in which the signal is passed on within the cell via calcium ions.
Identifier: GO:0019722
Synonyms: calcium ion signaling; calcium signaling; calcium signalling; calcium-mediated signalling
Parent terms: is a intracellular signaling cassette
